Organism: Homo sapiens
Source: HGNC gene groups

Members (3):
- RARG
- RARA
- RARB

Gene group: Retinoic acid receptors (RAR)
Identifier: HGNC group 2069
Parent terms: subgroup of Nuclear hormone receptors (NR)
